# RPS6KA6 (ribosomal protein S6 kinase A6)

Organism: Homo sapiens
Source: KEA3, PIPs library
Content: binding partners predicted by PIPs

Interacting proteins (5):
SYK, LYN, BLNK, TYK2, HCK
